Relations of Homo sapiens RANBP3L in curated interaction databases, through Pathway Commons

RANBP3L interacts with BIN1 (IntAct) [PMID 31413325]; GOLGA2 (IntAct/BioGRID) [PMID 32296183]; GOLGA6L9 (IntAct/BioGRID) [PMID 32296183]; KIF24 (IntAct/BioGRID) [PMID 32296183]; MID2 (IntAct/BioGRID) [PMID 32296183]; MTUS2 (IntAct/BioGRID) [PMID 32296183]; RANBP1 (BioGRID) [PMID 26344197]; RNF123 (BioGRID) [PMID 29676528]; SPRTN (IntAct/BioGRID) [PMID 28514442, 33961781]; TRIP6 (IntAct/BioGRID) [PMID 32296183].